# hsa-miR-33a-5p

Organism: Homo sapiens
Source: Enrichr library Enrichr Users Contributed Lists 2020
Set type: gene lists contributed by users
Resource: https://maayanlab.cloud/Enrichr

Genes (501):
PCDHA3, SPIN1, SEMA7A, CAMK2N1, ONECUT2, CTDSPL2, DDX46, PNMA2, GDI2, MAP4K4, PCDH7, HIPK2, CDR2L, KLF7, NSF, WDR47, LY75, CTBP2, LUC7L3, PCDHA9, RBPMS2, PDE3A, GABRB2, HMGCR, AP5M1,
EPHA4, DPP10, HOXD10, CSNK1D, TFCP2L1, MLLT3, CADM2, TARDBP, USP6, RPGRIP1L, SNTB2, SYT14, LARP4B, PFN2, FGF12, MRPL49, IQSEC2, TMED5, USP32, SRGAP1, AFF3, KCNC3, STRN, GRIK2, APPBP2,
ABCB5, ZNF207, PPP1R9A, CROT, TSHZ2, DCP1A, CAMK4, FAM120A, NCOA3, CPEB3, KIAA1549L, CPT1A, GRM8, NTN1, WNT10B, FAM81A, PCDHAC1, SHANK2, KCNJ13, SEL1L3, ST18, RBM33, FBXO34, ABHD13, TERF2,
CTTNBP2, PCDHAC2, BACH2, SATB2, S1PR1, KCTD1, PAPOLG, PHF12, NCOA7, ST3GAL6, THAP1, CDK6, RECK, CREBZF, MAP3K3, PIM1, AXL, PIAS4, DESI1, KIF1B, NRIP1, USP46, KCNS2, ABI2, STXBP5,
RNF128, EIF2S2, REEP1, ATXN7L1, NDUFB9, CCNYL1, CELF2, CLPX, DNAJB5, SETD7, CNNM1, PPL, TTLL7, CCNYL3, KPNA3, RGMA, TRPS1, PAPOLA, SOCS5, ERC1, NEUROG2, QKI, FOXP1, CCNYL2, SMAD7,
CNTN4, TBCEL, ARK2C, SH3KBP1, RFX3, NOMO2, EPHA8, ABR, ESRRG, DGKH, NFIA, POFUT2, PDE4D, SIM2, TSC22D2, CAPZB, ADD1, CDK8, HNRNPA2B1, TSPAN9, CD302, SMG1, MORF4L1, NR4A2, ZC3H12C,
MAP3K7, LY75-CD302, TFDP2, KCND3, RND2, NFIX, FYN, BCL11B, GPCPD1, UNK, SAMD4A, DAB2IP, PIK3R3, HSPA8, BRD10, SEC24C, DKK1, SLC17A6, MT1X, ATP8B1, FTO, PDZD8, CHN2, BRWD3, HIPK1,
PLEKHA3, PPP6C, IMPA2, SLC16A7, TNRC6C, BACH1, NUTF2, PLD5, EHD4, TRPM3, LRRC4, PCDHA1, NAP1L4, KCNK1, SDC3, RGS17, ADGB, TULP4, TCF4, HCN1, PCDHA7, SLC24A4, NAV3, BTBD3, PAQR3,
ST3GAL2, ZFPM2, HOXC13, SALL1, SLC30A4, PIM3, AHCYL1, BEND6, PDPN, DCUN1D5, CPSF2, CDH6, PJA2, TTBK2, PDGFRA, RORB, PLEKHA8P1, DCAF8, NRXN1, SH2B3, CASC3, TBC1D15, PCDHA6, KCTD16, ADAMTS3,
NAA30, ZSWIM6, ISOC2, UNC79, ABHD2, ZCCHC14, PDPK2P, RCAN1, FST, PDE3B, RNF19B, NLGN1, FRS2, KCNJ1, PDPK1, CREBBP, TRAM2, PANK3, GRID2, LAMC1, NIPAL4, FAM222B, EBAG9, TM9SF3, NOMO3,
MRS2, GPR88, NHLH2, PCDHA8, ABCA1, SGIP1, LDHA, SYT11, BLOC1S5, RORA, ATP1B1, ANK3, PCDHA10, DSC3, NCKAP1, VCAN, RFX7, SHISA5, CALN1, CS, ZNF385B, HMX3, PDE8A, BAG2, GIGYF1,
EEF1A1, AGMAT, MBOAT2, ZNF324, ESCO1, TRPC4, RUNX1T1, CRTAM, PPTC7, METTL9, OXSR1, ADRA2A, RASEF, KCNK15, ST8SIA3, MYT1L, RIMBP2, SCN10A, EEF1A1P5, PRICKLE2, CREBRF, MTHFD2, CLGN, NDNF, STAU2,
MTDH, SHISA7, EGFLAM, KAT6B, PTGFRN, SUV39H1, ALKBH1, ZFP36L1, IRS2, PCDHA11, ADO, DLGAP2, ZNF496, TMED7-TICAM2, CEND1, SLC6A5, NUFIP2, CRK, NOVA1, KMT2D, DCUN1D1, REEP3, CSMD1, SLITRK3, CACNA1E,
NPAT, DUSP6, SESTD1, TMEM86A, MDGA2, MEIS1, NPC1, TSHZ1, CHD1, SAMD8, RNF180, ADD3, SNRK, CYB5R4, SNX9, NCOA2, ASXL2, ZMIZ1, TMEM59, LHX6, CCNY, ABCB11, CNOT2, PSMG1, UBE2V2,
AKAP12, PLEKHA8, ZNF281, KMT2E, SLC12A5, ONECUT3, CDC42BPA, EVI5, TANC2, RASSF8, PLEKHM3, DEPTOR, KPNA4, PURB, RMND5A, PCDHA4, SKP1, GHR, SPAST, YWHAH, SMARCA5, MTF1, RAP2A, TNS4, CPEB2,
MCFD2, TBX15, ENC1, LIN28A, SIRT6, HAS3, EPC2, ROCK1, DST, ALX4, ZNF324B, MSRB3, NAA15, PCDHA13, PCDH18, HMGN1, SCN8A, HAS2, LDLRAD4, SREK1, LINGO1, FGF14, SLC25A25, CDYL2, HUNK,
EDNRB, CAMK2G, WDFY3, TRIM6, ITGBL1, PCDHA2, PDIK1L, EN2, CSRNP3, NFYB, MAPK8, HNRNPA3, GLCCI1, ZNF24, TMEM260, ZFHX4, SPPL3, PRKAA1, LRRC4C, SIK1, DNAJC15, UNCX, TMEM65, MYPN, SNAI2,
PIP4K2C, CDK16, ALPK3, MAP3K1, NCOA1, TRAF3, GALNT10, HADHB, VCL, YTHDF3, CCDC85A, ARID5B, TPM3, SKI, ZBTB46, PACSIN1, SREBF1, GSE1, RAB30, GPR37, STT3B, PSME3, NAALADL2, GBX2, SBNO1,
DACH1, RASA1, EIF5A2, CACNA1C, RLIM, UNC5D, HS3ST4, RNF115, PCDH10, KLHL15, TMED7, HECW1, TIMM9, DENND5B, XBP1, UBR5, SGCD, ANKRD44, ATP8A1, GRIN3A, ADCYAP1, MAPK6, EBF1, TTC28, DDX5,
TET2, NOMO1, MACROD2, BTBD2, ROBO2, PCDHA5, GAS1, SCN1A, MT2A, DDX3X, SYDE2, CERK, TMEM200B, RIMS2, ANO4, SCIN, ANO8, ZNF804B, BMP3, SLC35E1, ZDHHC3, GDNF, CACNA1D, PTBP3, CPEB4,
RERG
